Organism: Homo sapiens
Source: Enrichr library Rare Diseases AutoRIF Gene Lists
Set type: genes associated with a disease
Resource: https://amp.pharm.mssm.edu/geneshot/

Genes (58):
ACE, ADRB2, AIDA, AMN, APCS, APOE, ARC, ATM, BAD, BMPR1A, BOLL, CA2, CAST, CCS, CHD1, CHUK, COIL, CPZ, CRP, DBP, DDC, EGFR, FAU, FLG, FOS,
GDF1, GJA1, GLS, HIRA, HP, HRAS, JAG1, LHB, LIPA, MAL, MALL, MARS1, MOK, MRAP, MTHFR, MX1, NEB, NFATC1, NMS, NODAL, PAH, POLE, PTS, PVR, RAN,
REN, RHO, SELL, SRI, STAR, STS, TTPA, TYR

Gene set: Pulmonaryatresia intact ventricular septum
